Organism: Bos taurus
Source: Gene Ontology annotations
Aspect: biological process
Evidence codes: IEA electronic annotation

Genes annotated directly (1):
- TRAF3IP2 (TRAF3 interacting protein 2): involved in, IEA

GO term: transitional two stage B cell differentiation
The process in which immature B cells from the bone marrow acquire the specialized features of T2 stage B cells in the spleen. T2 stage B cells express CD23 but not CD21.
Identifier: GO:0002334
Synonyms: T2 stage B cell differentiation; transitional two stage B lymphocyte differentiation; transitional two stage B-cell differentiation; transitional two stage B-lymphocyte differentiation
Parent terms: is a transitional stage B cell differentiation
